Gene group: Cytosolic tyrosine transfer rnas (TRNA-C-TYR)
Species: Drosophila melanogaster
Database: FlyBase gene groups
Identifier: FBgg0000412
Parent terms: subgroup of Cytosolic transfer rnas (TRNA-C)
Child terms with annotated genes: Cytosolic tyrosine-gta transfer rnas (TRNA-C-TYR-GTA) (10)

Cytosolic tyrosine-gta transfer rnas (TRNA-C-TYR-GTA) (10):
- tRNA:Tyr-GTA-1-1 (transfer RNA:Tyrosine-GTA 1-1)
- tRNA:Tyr-GTA-1-2 (transfer RNA:Tyrosine-GTA 1-2)
- tRNA:Tyr-GTA-1-3 (transfer RNA:Tyrosine-GTA 1-3)
- tRNA:Tyr-GTA-1-4 (transfer RNA:Tyrosine-GTA 1-4)
- tRNA:Tyr-GTA-1-5 (transfer RNA:Tyrosine-GTA 1-5)
- tRNA:Tyr-GTA-1-6 (transfer RNA:Tyrosine-GTA 1-6)
- tRNA:Tyr-GTA-1-7 (transfer RNA:Tyrosine-GTA 1-7)
- tRNA:Tyr-GTA-1-8 (transfer RNA:Tyrosine-GTA 1-8)
- tRNA:Tyr-GTA-1-9 (transfer RNA:Tyrosine-GTA 1-9)
- tRNA:Tyr-GTA-2-1 (transfer RNA:Tyrosine-GTA 2-1)
